Phenotype: resistance to chemicals: decreased (oxytetracycline)
Species: Saccharomyces cerevisiae S288C
Database: Saccharomyces Genome Database phenotype annotations
Parent terms: is a resistance to chemicals: decreased

Genes whose perturbation gives this phenotype (5):
- ADH1 (alcohol dehydrogenase ADH1): null, systematic mutation set PMID:12543677
- ERG28 (Erg28p): null, systematic mutation set PMID:12543677
- MAC1 (Mac1p): null, systematic mutation set PMID:12543677
- RSO55 (Rso55p): null, classical genetics PMID:33686140
- SOD1 (superoxide dismutase SOD1): null, systematic mutation set PMID:12543677
